# calcium ion homeostasis

Organism: Homo sapiens
Source: miEAA, miRPathDB GO Biological process mature

microRNAs (8):
- hsa-miR-1-3p
- hsa-miR-125b-5p
- hsa-miR-126-3p
- hsa-miR-196b-5p
- hsa-miR-206
- hsa-miR-448
- hsa-miR-451a
- hsa-miR-4670-5p
